Gene set: Globin-like
Species: Homo sapiens
Database: Harmonizome dataset InterPro Predicted Protein Domain Annotations
Link: https://www.ebi.ac.uk/interpro/entry/IPR009050
Set type: protein domain
Association: protein-protein domain associations by sequence similarity to domain signatures
Measurement: association by computational motif search

Genes (12):
- CYGB (cytoglobin)
- HBA1 (hemoglobin subunit alpha 1)
- HBB (hemoglobin subunit beta)
- HBD (hemoglobin subunit delta)
- HBE1 (hemoglobin subunit epsilon 1)
- HBG1 (hemoglobin subunit gamma 1)
- HBG2 (hemoglobin subunit gamma 2)
- HBM (hemoglobin subunit mu)
- HBQ1 (hemoglobin subunit theta 1)
- HBZ (hemoglobin subunit zeta)
- MB (myoglobin)
- NGB (neuroglobin)
